# ELF1 (E74 like ETS transcription factor 1) (part 8 of 9)

Organism: Homo sapiens
Source: GTRD 20.06
Method: at least one ChIP-seq meta-cluster of the factor in the promoter, -1000 to +100 bp from the transcription start site

Bound genes, continued:
RALGAPA1P1, RALGAPA2, RALGAPB, RALGDS, RALGPS1, RALGPS2, RALY, RALYL, RAMAC, RAMACL, RAMP1, RAMP2, RAMP2-AS1, RAN, RANBP1, RANBP10, RANBP17, RANBP2, RANBP3, RANBP3-DT, RANBP3L, RANBP6, RANBP9, RANGAP1, RANGRF,
RAP1A, RAP1B, RAP1GAP, RAP1GAP2, RAP1GAP2-AS1, RAP1GDS1, RAP2A, RAP2B, RAP2C, RAP2C-AS1, RAPGEF1, RAPGEF2, RAPGEF3, RAPGEF4, RAPGEF5, RAPGEF6, RAPGEFL1, RAPH1, RARA, RARA-AS1, RARB, RARG, RARRES1, RARS1, RARS2,
RASA1, RASA2, RASA3, RASA4, RASAL1, RASAL2, RASAL2-AS1, RASAL3, RASD1, RASD2, RASEF, RASGEF1A, RASGEF1B, RASGEF1C, RASGRF1, RASGRF2, RASGRP1, RASGRP2, RASGRP3, RASGRP4, RASIP1, RASL10A, RASL10B, RASL11A, RASL11B,
RASL12, RASSF1, RASSF1-AS1, RASSF10, RASSF2, RASSF3, RASSF3-AS1, RASSF4, RASSF5, RASSF6, RASSF7, RASSF8, RASSF8-AS1, RASSF9, RAVER1, RAVER2, RAX, RB1, RB1-DT, RB1CC1, RBAK, RBAK-RBAKDN, RBAKDN, RBBP4, RBBP5,
RBBP6, RBBP7, RBBP8, RBBP8NL, RBBP9, RBCK1, RBFA, RBFOX1, RBFOX2, RBFOX3, RBIS, RBKS, RBL1, RBL2, RBM10, RBM11, RBM12, RBM12B, RBM12B-DT, RBM14, RBM14-RBM4, RBM15, RBM15-AS1, RBM15B, RBM17,
RBM18, RBM19, RBM20, RBM22, RBM23, RBM24, RBM25, RBM26, RBM26-AS1, RBM27, RBM27-POU4F3, RBM28, RBM3, RBM33, RBM33-DT, RBM34, RBM38, RBM39, RBM4, RBM41, RBM42, RBM43, RBM45, RBM46-AS1, RBM47,
RBM48, RBM4B, RBM5, RBM6, RBM7, RBM8A, RBMS1, RBMS3, RBMS3-AS3, RBMX, RBMX2, RBMXL1, RBMXL2, RBP1, RBP4, RBP7, RBPJ, RBPJL, RBPMS, RBPMS-AS1, RBPMS2, RBSN, RBX1, RC3H1, RC3H1-DT,
RC3H2, RCAN1, RCAN2, RCAN2-DT, RCAN3, RCBTB1, RCBTB2, RCC1, RCC1L, RCC2, RCCD1, RCE1, RCHY1, RCL1, RCN1, RCN2, RCN3, RCOR1, RCOR2, RCOR3, RCSD1, RD3, RDH10, RDH10-AS1, RDH11,
RDH13, RDH14, RDH5, RDM1, RDM1P5, RDUR, RDX, RDXP1, REC114, REC8, RECK, RECQL, RECQL4, RECQL5, REDIC1, REEP1, REEP2, REEP3, REEP4, REEP5, REEP6, REG4, REL, REL-DT, RELA,
RELB, RELCH, RELL1, RELL2, RELN, RELT, REM1, REN, RENBP, REPIN1, REPS1, REPS2, RER1, RERE, RERG, RESF1, RESP18, REST, RET, RETN, RETNLB, RETREG1, RETREG2, RETREG3, RETSAT,
REV1, REV3L, REX1BD, REXO1, REXO2, REXO4, REXO5, RF02164, RFC1, RFC2, RFC3, RFC4, RFC5, RFESD, RFFL, RFK, RFNG, RFPL4B, RFT1, RFTN1, RFTN2, RFWD3, RFX1, RFX2, RFX2-AS1,
RFX3, RFX4, RFX5, RFX5-AS1, RFX6, RFX7, RFX8, RFXANK, RFXAP, RGCC, RGL1, RGL2, RGL3, RGL4, RGMA, RGMB, RGMB-AS1, RGP1, RGPD3, RGPD8, RGS10, RGS12, RGS14, RGS16, RGS17,
RGS19, RGS2, RGS20, RGS22, RGS3, RGS4, RGS5, RGS6, RGS7, RGS8, RGS9, RGS9BP, RGSL1, RHAG, RHBDD1, RHBDD2, RHBDD3, RHBDF1, RHBDF2, RHBDL1, RHBDL3, RHBG, RHCE, RHD, RHEB,
RHEBL1, RHEX, RHNO1, RHOA, RHOB, RHOBTB1, RHOBTB2, RHOBTB2-AS1, RHOBTB3, RHOC, RHOD, RHOF, RHOG, RHOH, RHOJ, RHOQ, RHOT1, RHOT2, RHOV, RHOXF1-AS1, RHPN1, RHPN1-AS1, RHPN2, RIBC1, RIBC2,
RIC1, RIC3, RIC3-DT, RIC8A, RIC8B, RICTOR, RIDA, RIF1, RIGI, RIIAD1, RILP, RILPL1, RILPL2, RIMBP2, RIMKLA, RIMKLB, RIMOC1, RIMS1, RIMS2, RIMS3, RIMS4, RIN1, RIN2, RIN3, RING1,
RINL, RINT1, RIOK1, RIOK2, RIOK3, RIOX1, RIOX2, RIPK1, RIPK2, RIPK3, RIPK4, RIPOR1, RIPOR2, RIPOR3, RIPPLY2, RIT1, RITA1, RLF, RLIG1, RLIM, RMC1, RMDN1, RMDN2, RMDN3, RMI1,
RMI2, RMND1, RMND5A, RMND5B, RMP24, RMP64, RMRP, RN7SK, RN7SKP11, RN7SKP114, RN7SKP117, RN7SKP123, RN7SKP132, RN7SKP134, RN7SKP141, RN7SKP152, RN7SKP16, RN7SKP168, RN7SKP175, RN7SKP192, RN7SKP193, RN7SKP210, RN7SKP223, RN7SKP258, RN7SKP297,
RN7SKP62, RN7SKP64, RN7SKP9, RN7SKP92, RN7SL1, RN7SL117P, RN7SL132P, RN7SL148P, RN7SL160P, RN7SL172P, RN7SL2, RN7SL201P, RN7SL228P, RN7SL237P, RN7SL263P, RN7SL265P, RN7SL3, RN7SL311P, RN7SL32P, RN7SL337P, RN7SL346P, RN7SL363P, RN7SL36P, RN7SL378P, RN7SL382P,
RN7SL471P, RN7SL473P, RN7SL496P, RN7SL507P, RN7SL521P, RN7SL525P, RN7SL555P, RN7SL563P, RN7SL570P, RN7SL592P, RN7SL621P, RN7SL622P, RN7SL635P, RN7SL643P, RN7SL653P, RN7SL657P, RN7SL672P, RN7SL684P, RN7SL688P, RN7SL693P, RN7SL73P, RN7SL774P, RN7SL78P, RN7SL832P, RN7SL838P,
RN7SL845P, RN7SL88P, RN7SL98P, RNA5S17, RNA5SP119, RNA5SP122, RNA5SP131, RNA5SP132, RNA5SP144, RNA5SP146, RNA5SP149, RNA5SP152, RNA5SP155, RNA5SP174, RNA5SP18, RNA5SP19, RNA5SP190, RNA5SP198, RNA5SP21, RNA5SP212, RNA5SP234, RNA5SP237, RNA5SP242, RNA5SP243, RNA5SP273,
RNA5SP278, RNA5SP283, RNA5SP284, RNA5SP33, RNA5SP338, RNA5SP359, RNA5SP387, RNA5SP390, RNA5SP395, RNA5SP397, RNA5SP44, RNA5SP440, RNA5SP456, RNA5SP478, RNA5SP481, RNA5SP492, RNA5SP493, RNA5SP528, RNA5SP531, RNA5SP532, RNA5SP85, RNASE11, RNASE4, RNASE6, RNASEH1,
RNASEH1-DT, RNASEH2A, RNASEH2B, RNASEH2C, RNASEK, RNASEK-C17orf49, RNASEL, RNASET2, RND1, RND2, RND3, RNF10, RNF103, RNF103-CHMP3, RNF11, RNF111, RNF113A, RNF114, RNF115, RNF121, RNF122, RNF123, RNF125, RNF126, RNF126P1,
RNF128, RNF13, RNF130, RNF135, RNF138, RNF138P2, RNF139, RNF139-DT, RNF14, RNF141, RNF144A, RNF144B, RNF145, RNF146, RNF149, RNF150, RNF152, RNF157, RNF157-AS1, RNF166, RNF167, RNF168, RNF169, RNF170, RNF175,
RNF180, RNF181, RNF182, RNF183, RNF185, RNF186, RNF187, RNF19A, RNF19B, RNF2, RNF20, RNF207, RNF208, RNF212, RNF212B, RNF213, RNF213-AS1, RNF214, RNF215, RNF216, RNF216P1, RNF217, RNF220, RNF222, RNF224,
RNF225, RNF227, RNF24, RNF25, RNF26, RNF31, RNF32, RNF32-DT, RNF34, RNF38, RNF39, RNF4, RNF40, RNF41, RNF43, RNF44, RNF5, RNF6, RNF7, RNF8, RNFT1, RNFT1-DT, RNFT2, RNGTT, RNGTTP1,
RNH1, RNLS, RNMT, RNPC3, RNPC3-DT, RNPEP, RNPEPL1, RNPS1, RNU1-1, RNU1-131P, RNU1-155P, RNU1-19P, RNU1-2, RNU1-22P, RNU1-32P, RNU1-38P, RNU1-44P, RNU1-47P, RNU1-5P, RNU1-67P, RNU11, RNU11-4P, RNU12, RNU2-17P, RNU2-2,
RNU2-37P, RNU2-42P, RNU2-4P, RNU2-63P, RNU2-64P, RNU2-6P, RNU4-1, RNU4-2, RNU4-41P, RNU4-83P, RNU4-86P, RNU4-9P, RNU4ATAC, RNU5A-1, RNU5A-5P, RNU5A-8P, RNU5B-1, RNU5B-4P, RNU5D-1, RNU5E-1, RNU5E-4P, RNU5E-6P, RNU5F-1, RNU5F-2P, RNU5F-6P,
RNU6-1, RNU6-1000P, RNU6-1042P, RNU6-1055P, RNU6-1059P, RNU6-1062P, RNU6-1105P, RNU6-1106P, RNU6-111P, RNU6-112P, RNU6-1149P, RNU6-1160P, RNU6-1203P, RNU6-1231P, RNU6-1251P, RNU6-1262P, RNU6-1263P, RNU6-1276P, RNU6-1292P, RNU6-1300P, RNU6-1306P, RNU6-169P, RNU6-170P, RNU6-174P, RNU6-2,
RNU6-210P, RNU6-230P, RNU6-30P, RNU6-380P, RNU6-393P, RNU6-399P, RNU6-403P, RNU6-429P, RNU6-433P, RNU6-436P, RNU6-450P, RNU6-477P, RNU6-486P, RNU6-497P, RNU6-519P, RNU6-532P, RNU6-535P, RNU6-559P, RNU6-55P, RNU6-584P, RNU6-593P, RNU6-628P, RNU6-638P, RNU6-664P, RNU6-678P,
RNU6-680P, RNU6-693P, RNU6-6P, RNU6-73P, RNU6-745P, RNU6-768P, RNU6-781P, RNU6-797P, RNU6-8, RNU6-813P, RNU6-826P, RNU6-832P, RNU6-833P, RNU6-83P, RNU6-841P, RNU6-842P, RNU6-855P, RNU6-869P, RNU6-877P, RNU6-883P, RNU6-9, RNU6-900P, RNU6-918P, RNU6-919P, RNU6-92P,
RNU6-944P, RNU6-951P, RNU6-952P, RNU6-955P, RNU6-975P, RNU6-992P, RNU6-993P, RNU6ATAC, RNU6ATAC11P, RNU6ATAC32P, RNU6ATAC39P, RNU7-1, RNU7-124P, RNU7-143P, RNU7-14P, RNU7-169P, RNU7-27P, RNU7-45P, RNU7-60P, RNVU1-1, RNVU1-14, RNVU1-15, RNVU1-19, RNVU1-2, RNVU1-21,
RNVU1-22, RNVU1-26, RNVU1-27, RNVU1-28, RNVU1-2A, RNVU1-3, RNVU1-31, RNVU1-32, RNVU1-34, RNVU1-4, RNVU1-6, RNVU1-7, RNY1, RNY3, RNY4, RNY4P10, RNY4P24, RO60, ROBO1, ROBO2, ROBO3, ROBO4, ROCK1, ROCK1P1, ROCK2,
ROGDI, ROM1, ROMO1, ROPN1L, ROR1, ROR1-AS1, ROR2, RORA, RORA-AS1, RORB, ROSSALIND, RP1, RP2, RP9, RP9P, RPA1, RPA2, RPA3, RPAIN, RPAP1, RPAP2, RPAP3, RPE, RPF1, RPF2,
RPGR, RPGRIP1, RPGRIP1L, RPH3AL, RPIA, RPL10, RPL10A, RPL10AP4, RPL10AP9, RPL10P15, RPL10P8, RPL11, RPL12, RPL12P3, RPL13, RPL13A, RPL13AP18, RPL13AP19, RPL13AP27, RPL13AP6, RPL13P10, RPL13P12, RPL13P2, RPL13P5, RPL13P8,
RPL14, RPL15, RPL15P11, RPL17, RPL17-C18orf32, RPL17P20, RPL17P4, RPL17P41, RPL18, RPL18A, RPL19, RPL19P13, RPL21, RPL21P103, RPL21P117, RPL21P122, RPL21P18, RPL21P2, RPL21P3, RPL21P33, RPL21P43, RPL21P49, RPL21P55, RPL21P66, RPL21P74,
RPL21P96, RPL21P99, RPL22, RPL22L1, RPL22P19, RPL23, RPL23A, RPL23AP5, RPL23AP66, RPL23AP7, RPL23AP77, RPL23AP79, RPL23AP8, RPL23AP82, RPL23P8, RPL24, RPL26, RPL26L1, RPL26L1-AS1, RPL26P35, RPL27, RPL27A, RPL27AP6, RPL28, RPL29,
RPL3, RPL30, RPL30P12, RPL31, RPL31P21, RPL31P29, RPL31P33, RPL31P46, RPL31P61, RPL31P7, RPL32, RPL32P27, RPL32P3, RPL32P30, RPL34, RPL34-DT, RPL34P1, RPL34P27, RPL34P31, RPL34P6, RPL35, RPL35A, RPL35AP, RPL35AP14, RPL35AP17,
RPL35P5, RPL36, RPL36A, RPL36A-HNRNPH2, RPL36AL, RPL36AP18, RPL36AP21, RPL36AP27, RPL36AP37, RPL36AP38, RPL36AP48, RPL37, RPL37A, RPL37A-DT, RPL37P25, RPL38, RPL39, RPL39L, RPL39P16, RPL4, RPL41, RPL5, RPL5P11, RPL5P32, RPL6,
RPL6P22, RPL7, RPL7A, RPL7AP27, RPL7AP36, RPL7AP47, RPL7AP60, RPL7AP67, RPL7AP77, RPL7AP8, RPL7L1, RPL7L1P12, RPL7P3, RPL8, RPL8P5, RPL9, RPL9P24, RPLP0, RPLP0P10, RPLP0P2, RPLP1, RPLP2, RPN1, RPN2, RPP14,
RPP21, RPP25, RPP25L, RPP30, RPP38, RPP38-DT, RPP40, RPPH1, RPPH1-2P, RPRD1A, RPRD1B, RPRD2, RPRM, RPRML, RPS10, RPS10-NUDT3, RPS11, RPS12, RPS12P20, RPS13, RPS13P1, RPS13P8, RPS14, RPS15, RPS15A,
RPS15AP1, RPS15AP11, RPS15AP34, RPS15P8, RPS16, RPS16P2, RPS16P6, RPS17, RPS17P6, RPS18, RPS18P3, RPS19, RPS19BP1, RPS2, RPS20, RPS20P25, RPS20P28, RPS20P29, RPS20P33, RPS21, RPS21-DT, RPS23, RPS24, RPS25, RPS26,
RPS26P22, RPS26P9, RPS27, RPS27A, RPS27AP3, RPS27AP4, RPS27L, RPS28, RPS28P5, RPS29, RPS29P24, RPS2P1, RPS2P11, RPS2P13, RPS2P17, RPS2P23, RPS2P32, RPS2P40, RPS2P47, RPS2P48, RPS2P7, RPS2P8, RPS3, RPS3A, RPS3AP19,
RPS4X, RPS4XP16, RPS4XP2, RPS4XP3, RPS4Y1, RPS5, RPS5P5, RPS6, RPS6KA1, RPS6KA2, RPS6KA2-IT1, RPS6KA3, RPS6KA4, RPS6KA5, RPS6KB1, RPS6KB2, RPS6KC1, RPS6KL1, RPS6P10, RPS6P16, RPS6P21, RPS7, RPS7P1, RPS8, RPS8P6,
RPS9, RPSA, RPSAP31, RPSAP34, RPSAP73, RPSAP74, RPTOR, RPUSD1, RPUSD2, RPUSD3, RPUSD4, RRAD, RRAGA, RRAGB, RRAGC, RRAGC-DT, RRAGD, RRAS, RRAS2, RRBP1, RREB1, RRM1, RRM2, RRM2B, RRN3,
RRN3P1, RRN3P3, RRP1, RRP12, RRP15, RRP1B, RRP36, RRP7A, RRP7BP, RRP8, RRP9, RRS1, RRS1-DT, RSAD1, RSAD2, RSBN1, RSBN1L, RSF1, RSL1D1, RSL24D1, RSPH1, RSPH1-DT, RSPH14, RSPH3, RSPH4A,
RSPH6A, RSPO1, RSPO2, RSPO3, RSPO4, RSPRY1, RSRC1, RSRC2, RSRP1, RSU1, RTBDN, RTBDN-AS1, RTCA, RTCB, RTEL1, RTEL1-TNFRSF6B, RTF1, RTF2, RTKN, RTKN2, RTL10, RTL5, RTL6, RTL8A, RTL8B,
RTL8C, RTL9, RTN1, RTN2, RTN3, RTN4, RTN4IP1, RTN4R, RTN4RL1, RTN4RL2, RTP4, RTRAF, RTTN, RUBCN, RUBCNL, RUFY1, RUFY1-AS1, RUFY2, RUFY3, RUFY4, RUMY1, RUMY2, RUNDC1, RUNDC3A, RUNDC3B,
RUNX1T1, RUNX2, RUNX3, RUSC1, RUSC1-AS1, RUSC2, RUSF1, RUSF1-DT, RUVBL1, RUVBL1-AS1, RUVBL2, RWDD1, RWDD2A, RWDD2B, RWDD3, RWDD3-DT, RWDD4, RXFP4, RXRA, RXRB, RXYLT1, RYK, RYR1, RYR2, RYR3,
RYR3-DT, S100A1, S100A10, S100A11, S100A13, S100A14, S100A16, S100A2, S100A3, S100A4, S100A5, S100A6, S100A9, S100B, S100P, S100PBP, S100Z, S1PR1, S1PR2, S1PR4, S1PR5, SAA1, SAAL1, SAC3D1, SACK1A,
SACK1B, SACK1D, SACK1E, SACK1F, SACK1G, SACK1H, SACM1L, SACS, SAE1, SAFB, SAFB2, SAG, SAGE1, SALL1, SALL2, SALL3, SALL4, SAMD10, SAMD11, SAMD12, SAMD13, SAMD14, SAMD15, SAMD3, SAMD4A,
SAMD4B, SAMD5, SAMD8, SAMD9, SAMD9L, SAMHD1, SAMM50, SAMMSON, SAMSN1, SAMSN1-AS1, SAMTOR, SANBR, SAP130, SAP18, SAP25, SAP30, SAP30-DT, SAP30BP, SAP30BP-AS1, SAP30L, SAP30L-AS1, SAPCD2, SAPCD2P2, SAPCD2P4, SAR1A,
SAR1B, SARAF, SARDH, SARM1, SARNP, SARS1, SARS2, SART1, SART3, SASH1, SASH3, SASS6, SAT1, SAT1-DT, SAT2, SATB1, SATB2, SATB2-AS1, SAV1, SAXO1, SAXO2, SAXO3, SAXO4, SAXO5, SAXO6,
SAYSD1, SBDS, SBDSP1, SBF1, SBF1P1, SBF2, SBF2-AS1, SBK1, SBNO1, SBNO1-AS1, SBNO2, SBSPON, SC5D, SCAANT1, SCAF1, SCAF11, SCAF4, SCAF8, SCAI, SCAMP1, SCAMP1-AS1, SCAMP2, SCAMP3, SCAMP4, SCAMP5,
SCAND1, SCAND3, SCAND3-AS1, SCAP, SCAPER, SCARA3, SCARB1, SCARB2, SCARF1, SCARF2, SCARNA11, SCARNA13, SCARNA16, SCARNA17, SCARNA2, SCAT1, SCAT2, SCAT8, SCCPDH, SCD, SCD5, SCFD1, SCFD2, SCG2, SCG3,
SCGB1A1, SCGB3A1, SCGN, SCHIP1, SCIMP, SCIN, SCIRT, SCLT1, SCLY, SCMH1, SCMH1-DT, SCML1, SCML2, SCML4, SCN1B, SCN2A, SCN3A, SCN3B, SCN4A, SCN4B, SCN5A, SCN8A, SCN9A, SCNN1A, SCNN1B,
SCNN1D, SCNN1G, SCO1, SCO2, SCOC, SCP2, SCPEP1, SCRIB, SCRN1, SCRN2, SCRN3, SCRT1, SCRT2, SCTR, SCTR-AS1, SCUBE1, SCUBE1-AS1, SCUBE3, SCX, SCYL1, SCYL2, SCYL2P1, SCYL3, SDAD1, SDAD1P1,
SDC1, SDC2, SDC3, SDC4, SDCBP, SDCBP2, SDCBP2-AS1, SDCCAG8, SDE2, SDF2, SDF2L1, SDF4, SDHA, SDHAF1, SDHAF2, SDHAF3, SDHAF4, SDHAP1, SDHAP2, SDHAP3, SDHAP4, SDHB, SDHC, SDHD, SDK1,
SDK2, SDR16C5, SDR39U1, SDR42E1, SDS, SDSL, SEC11A, SEC11C, SEC13, SEC14L1, SEC14L2, SEC14L4, SEC14L5, SEC16A, SEC1P, SEC22A, SEC22B, SEC22C, SEC23A, SEC23A-AS1, SEC23B, SEC23IP, SEC24A, SEC24B, SEC24B-AS1,
SEC24C, SEC24D, SEC31A, SEC31B, SEC61A1, SEC61A2, SEC61B, SEC61G, SEC61G-DT, SEC62, SEC63, SECISBP2, SECISBP2L, SECTM1, SEH1L, SEL1L, SEL1L2, SEL1L3, SELENBP1, SELENOF, SELENOH, SELENOI, SELENOK, SELENOM, SELENON,
SELENOO, SELENOOLP, SELENOP, SELENOS, SELENOT, SELENOTP2, SELENOW, SELL, SELPLG, SEM1, SEMA3A, SEMA3B, SEMA3C, SEMA3D, SEMA3F, SEMA3F-AS1, SEMA3G, SEMA4A, SEMA4B, SEMA4C, SEMA4D, SEMA4F, SEMA4G, SEMA5A, SEMA5B,
SEMA6A, SEMA6A-AS2, SEMA6B, SEMA6C, SEMA6D, SEMA7A, SENP1, SENP2, SENP3, SENP5, SENP6, SENP7, SENP8, SEPHS1, SEPHS1P6, SEPSECS, SEPTIN1, SEPTIN10, SEPTIN11, SEPTIN2, SEPTIN3, SEPTIN4, SEPTIN4-AS1, SEPTIN5, SEPTIN6,
SEPTIN7, SEPTIN7-DT, SEPTIN7P13, SEPTIN7P2, SEPTIN7P6, SEPTIN7P8, SEPTIN7P9, SEPTIN8, SEPTIN9, SEPTIN9-DT, SERAC1, SERBP1, SERF2, SERGEF, SERHL, SERHL2, SERINC1, SERINC2, SERINC3, SERINC4, SERINC5, SERP1, SERP2, SERPINA1, SERPINA11,
SERPINA12, SERPINA5, SERPINA6, SERPINA7, SERPINB1, SERPINB10, SERPINB5, SERPINB6, SERPINB8, SERPINB9, SERPINE1, SERPINE2, SERPINF1, SERPINH1, SERPINI1, SERTAD1, SERTAD2, SERTAD3, SERTAD3-AS1, SERTAD4, SERTM1, SESN1, SESN2, SESN3, SESTD1,
SET, SETBP1, SETBP1-DT, SETD1A, SETD1B, SETD2, SETD3, SETD4, SETD5, SETD6, SETD9, SETDB1, SETDB2, SETMAR, SETX, SEZ6, SEZ6L, SEZ6L2, SF1, SF3A1, SF3A2, SF3A3, SF3B1, SF3B2, SF3B3,
SF3B4, SF3B5, SF3B6, SFI1, SFMBT1, SFMBT2, SFN, SFPQ, SFR1, SFRP2, SFRP4, SFRP5, SFSWAP, SFT2D1, SFT2D2, SFT2D3, SFTA1P, SFTA2, SFTPA2, SFTPB, SFTPC, SFXN1, SFXN2, SFXN3, SFXN4,
SFXN5, SGCA, SGCB, SGCE, SGF29, SGIP1, SGK1, SGK2, SGK3, SGMS1, SGMS2, SGO1, SGO2, SGPL1, SGPP1, SGPP2, SGSH, SGSM1, SGSM2, SGSM3, SGTA, SGTB, SH2B1, SH2B2, SH2B3,
SH2D1B, SH2D2A, SH2D3A, SH2D3C, SH2D4A, SH2D4B, SH2D5, SH2D6, SH2D7, SH3BGR, SH3BGRL, SH3BGRL2, SH3BGRL3, SH3BP1, SH3BP2, SH3BP4, SH3BP5, SH3BP5L, SH3D19, SH3GL1, SH3GL3, SH3GLB1, SH3GLB2, SH3KBP1, SH3PXD2A-AS1,
SH3PXD2B, SH3RF1, SH3RF2, SH3RF3, SH3TC1, SH3TC2-DT, SH3YL1, SHANK1, SHANK2, SHARPIN, SHB, SHBG, SHC1, SHC2, SHC4, SHCBP1, SHD, SHE, SHF, SHFL, SHH, SHISA2, SHISA3, SHISA4, SHISA5,
SHISA6, SHISA7, SHISA8, SHISA9, SHISAL2A, SHISAL2B, SHKBP1, SHLD1, SHLD2, SHLD3, SHMT1, SHMT2, SHOC1, SHOC2, SHOX2, SHPK, SHPRH, SHQ1, SHROOM1, SHROOM3, SHROOM4, SHTN1, SIAE, SIAH1, SIAH2,
SIDT1, SIDT2, SIGIRR, SIGLEC10, SIGLEC15, SIGLEC16, SIGLEC17P, SIGLEC6, SIGLEC9, SIGLECL1, SIGMAR1, SIK2, SIK3, SIKE1, SIL1, SIM1, SIM2, SIMC1, SIN3A, SIN3B, SINHCAF, SIPA1, SIPA1L1, SIPA1L2, SIPA1L3,
SIRAL1, SIRAL2, SIRLNT, SIRPA, SIRPB1, SIRPB3P, SIRPG, SIRT1, SIRT2, SIRT3, SIRT4, SIRT5, SIRT6, SIRT7, SIT1, SIVA1, SIX1, SIX2, SIX4, SIX5, SIX6, SKA1, SKA2, SKA3, SKAP1,
SKAP2, SKI, SKIC2, SKIC3, SKIC8, SKIDA1, SKIL, SKOR1, SKP1, SKP2, SLA, SLA2, SLAIN1, SLAIN2, SLAMF1, SLAMF7, SLBP, SLC10A1, SLC10A3, SLC10A4, SLC10A7, SLC11A1, SLC11A2, SLC12A1, SLC12A2,
SLC12A2-DT, SLC12A4, SLC12A5, SLC12A5-AS1, SLC12A6, SLC12A7, SLC12A8, SLC12A9, SLC12A9-AS1, SLC13A2, SLC13A3, SLC13A5, SLC15A1, SLC15A2, SLC15A3, SLC15A4, SLC16A1, SLC16A10, SLC16A11, SLC16A13, SLC16A14, SLC16A2, SLC16A3, SLC16A4, SLC16A5,
SLC16A6, SLC16A7, SLC16A9, SLC17A1, SLC17A5, SLC17A6, SLC17A7, SLC17A9, SLC18A1, SLC18A2, SLC18B1, SLC19A1, SLC19A2, SLC19A3, SLC1A1, SLC1A2, SLC1A3, SLC1A3-AS1, SLC1A4, SLC1A5, SLC1A6, SLC1A7, SLC20A1, SLC20A2, SLC22A11,
SLC22A15, SLC22A16, SLC22A17, SLC22A20P, SLC22A23, SLC22A3, SLC22A31, SLC22A4, SLC22A5, SLC23A1, SLC23A2, SLC24A1, SLC24A3, SLC24A4, SLC25A1, SLC25A10, SLC25A11, SLC25A12, SLC25A13, SLC25A14, SLC25A15, SLC25A16, SLC25A17, SLC25A19, SLC25A2,
SLC25A20, SLC25A21, SLC25A22, SLC25A23, SLC25A24, SLC25A25, SLC25A26, SLC25A27, SLC25A28, SLC25A29, SLC25A3, SLC25A30, SLC25A32, SLC25A33, SLC25A35, SLC25A36, SLC25A37, SLC25A38, SLC25A39, SLC25A39P2, SLC25A3P1, SLC25A4, SLC25A40, SLC25A42, SLC25A43,
SLC25A44, SLC25A45, SLC25A46, SLC25A47, SLC25A5, SLC25A5-AS1, SLC25A51, SLC25A52, SLC25A53, SLC25A6, SLC25A6P1, SLC26A1, SLC26A10P, SLC26A11, SLC26A2, SLC26A5, SLC26A6, SLC26A7, SLC26A8, SLC27A1, SLC27A2, SLC27A3, SLC27A4, SLC27A5, SLC27A6,
SLC28A2-AS1, SLC29A1, SLC29A2, SLC29A3, SLC29A4, SLC2A1, SLC2A1-DT, SLC2A10, SLC2A11, SLC2A12, SLC2A13, SLC2A14, SLC2A3, SLC2A4, SLC2A4RG, SLC2A5, SLC2A6, SLC2A8, SLC2A9, SLC2A9-AS1, SLC30A1, SLC30A10, SLC30A2, SLC30A3, SLC30A4,
SLC30A5, SLC30A6, SLC30A6-DT, SLC30A7, SLC30A8, SLC30A9, SLC31A1, SLC31A2, SLC33A1, SLC33A2, SLC34A1, SLC34A2, SLC34A3, SLC35A1, SLC35A2, SLC35A3, SLC35A4, SLC35A5, SLC35B1, SLC35B2, SLC35B3, SLC35B4, SLC35C1, SLC35D1, SLC35D2,
SLC35D3, SLC35D4, SLC35E1, SLC35E2B, SLC35E3, SLC35E4, SLC35F1, SLC35F2, SLC35F3, SLC35F5, SLC35F6, SLC35G1, SLC35G2, SLC35H1, SLC36A1, SLC36A4, SLC37A1, SLC37A2, SLC37A3, SLC37A4, SLC38A1, SLC38A10, SLC38A11, SLC38A12, SLC38A2,
SLC38A2-AS1, SLC38A3, SLC38A4-AS1, SLC38A5, SLC38A6, SLC38A7, SLC38A9, SLC39A1, SLC39A10, SLC39A11, SLC39A13, SLC39A14, SLC39A3, SLC39A4, SLC39A6, SLC39A7, SLC39A8, SLC39A9, SLC3A2, SLC40A1, SLC41A1, SLC41A2, SLC41A3, SLC41A3-AS1, SLC43A1,
SLC43A2, SLC43A3, SLC44A1, SLC44A2, SLC44A3, SLC44A3-AS1, SLC44A4, SLC44A5, SLC45A4, SLC46A1, SLC46A2, SLC46A3, SLC47A1, SLC48A1, SLC49A3, SLC49A4, SLC4A10, SLC4A11, SLC4A1AP, SLC4A2, SLC4A4, SLC4A5, SLC4A7, SLC4A8, SLC4A8-AS1,
SLC4A9, SLC50A1, SLC51A, SLC51B, SLC52A2, SLC52A3, SLC5A1, SLC5A2, SLC5A3, SLC5A5, SLC5A6, SLC60A1, SLC60A2, SLC60A2-DT, SLC61A1, SLC66A1, SLC66A1LP, SLC66A2, SLC66A3, SLC67A1, SLC67A2, SLC68A1, SLC6A11, SLC6A12, SLC6A12-AS1,
SLC6A13, SLC6A14, SLC6A14P3, SLC6A2, SLC6A3, SLC6A4, SLC6A6, SLC6A7, SLC6A8, SLC71A1, SLC71A2, SLC71A3P, SLC75A1, SLC7A1, SLC7A10, SLC7A11, SLC7A11-AS1, SLC7A2, SLC7A5, SLC7A5P1, SLC7A6, SLC7A6OS, SLC7A7, SLC7A8, SLC8A2,
SLC8A3, SLC8B1, SLC9A1, SLC9A2, SLC9A3-OT1, SLC9A5, SLC9A6, SLC9A7, SLC9A7P1, SLC9A8, SLC9A9, SLC9B1, SLC9B2, SLC9C1, SLC9C2, SLC9D1, SLCO1A2, SLCO2A1, SLCO2B1, SLCO3A1, SLCO4A1, SLCO4C1, SLCO5A1, SLEAR, SLF1,
SLF2, SLFN11, SLFN12, SLFN12L, SLFN13, SLFN5, SLFNL1, SLIRP, SLIRP-OT1, SLIT1, SLIT1-AS1, SLIT2, SLIT3, SLITRK5, SLK, SLMAP, SLPI, SLTM, SLU7, SLX4, SLX4IP, SLX9, SMAD1, SMAD2, SMAD3,
SMAD3-AS1, SMAD4, SMAD5, SMAD6, SMAD7, SMAD9, SMAGP, SMAP1, SMAP2, SMARCA1, SMARCA2, SMARCA4, SMARCA5, SMARCAD1, SMARCAD1-DT, SMARCAL1, SMARCB1, SMARCC1, SMARCC2, SMARCD1, SMARCD2, SMARCD3, SMARCE1, SMBD1P, SMC1A,
SMC1B, SMC2, SMC3, SMC4, SMC5, SMC6, SMCHD1, SMCO2, SMCO4, SMCR8, SMDT1, SMG1, SMG1P1, SMG1P3, SMG1P4, SMG1P5, SMG5, SMG6, SMG7, SMG7-AS1, SMG8, SMG9, SMIM1, SMIM10, SMIM10L1,
SMIM10L2A, SMIM10L2B, SMIM12, SMIM13, SMIM14, SMIM14-DT, SMIM15, SMIM19, SMIM2-AS1, SMIM20, SMIM22, SMIM24, SMIM26, SMIM29, SMIM29-AS1, SMIM30, SMIM31, SMIM43, SMIM45, SMIM7, SMKR1, SMNDC1, SMO, SMOC1, SMOX,
SMPD1, SMPD2, SMPD3, SMPD4, SMPD4BP, SMPDL3B, SMS, SMTN, SMU1, SMUG1, SMURF1, SMURF2, SMYD2, SMYD3, SMYD4, SMYD5, SNAI1, SNAI2, SNAI3, SNAI3-AS1, SNAP23, SNAP25, SNAP25-AS1, SNAP29, SNAP47,
SNAP91, SNAPC1, SNAPC2, SNAPC3, SNAPC4, SNAPC5, SNAPIN, SNCA, SNCAIP, SNCAIP-AS3, SNCB, SNCG, SND1, SNED1, SNF8, SNHG1, SNHG10, SNHG11, SNHG12, SNHG15, SNHG16, SNHG17, SNHG18, SNHG19, SNHG20,
SNHG21, SNHG25, SNHG26, SNHG28, SNHG29, SNHG3, SNHG31, SNHG32, SNHG33, SNHG4, SNHG5, SNHG7, SNHG8, SNIP1, SNN, SNORA1, SNORA10, SNORA13, SNORA14B, SNORA16A, SNORA18, SNORA21, SNORA24, SNORA24B, SNORA26,
SNORA37, SNORA3A, SNORA44, SNORA48, SNORA50C, SNORA51, SNORA57, SNORA6, SNORA60, SNORA61, SNORA63, SNORA63E, SNORA64, SNORA68, SNORA70, SNORA71E, SNORA73A, SNORA78, SNORA7A, SNORA8, SNORA9, SNORC, SNORD101, SNORD104, SNORD110,
SNORD118, SNORD12, SNORD12B, SNORD12C, SNORD13, SNORD13P3, SNORD15A, SNORD17, SNORD18C, SNORD1A, SNORD1C, SNORD2, SNORD25, SNORD26, SNORD27, SNORD33, SNORD34, SNORD35A, SNORD35B, SNORD37, SNORD38B, SNORD38D, SNORD3D, SNORD3J, SNORD42B,
SNORD43, SNORD45C, SNORD46, SNORD48, SNORD49A, SNORD5, SNORD54, SNORD55, SNORD58A, SNORD58B, SNORD59A, SNORD6, SNORD60, SNORD61, SNORD66, SNORD84, SNORD93, SNORD95, SNPH, SNRK, SNRNP200, SNRNP25, SNRNP27, SNRNP35, SNRNP40,
SNRNP48, SNRNP70, SNRPA, SNRPA1, SNRPA1-DT, SNRPB, SNRPB2, SNRPC, SNRPD1, SNRPD2, SNRPD3, SNRPE, SNRPF, SNRPF-DT, SNRPG, SNRPN, SNTA1, SNTB1, SNTB2, SNTG1, SNTG2, SNTG2-AS1, SNU13, SNUPN, SNURF,
SNW1, SNX1, SNX10, SNX10-AS1, SNX11, SNX12, SNX13, SNX14, SNX15, SNX16, SNX17, SNX18, SNX19, SNX2, SNX20, SNX21, SNX22, SNX24, SNX25, SNX25P1, SNX27, SNX29, SNX3, SNX30, SNX30-DT,
SNX31, SNX32, SNX33, SNX4, SNX5, SNX6, SNX7, SNX8, SNX9, SOAT1, SOAT2, SOBP, SOCS1, SOCS2, SOCS2-AS1, SOCS3, SOCS3-DT, SOCS4, SOCS5, SOCS6, SOCS7, SOD1, SOD2, SON, SORBS1,
SORBS2, SORBS2-AS1, SORBS3, SORCS1, SORCS2, SORCS3, SORD, SORD2P, SORL1, SORL1-AS1, SORT1, SOS1, SOS2, SOWAHA, SOWAHB, SOWAHC, SOWAHD, SOX1, SOX10, SOX11, SOX12, SOX13, SOX15, SOX18, SOX2,
SOX2-OT, SOX21, SOX21-AS1, SOX5, SOX6, SOX7, SOX8, SOX9, SOX9-AS1, SP1, SP100, SP110, SP140, SP140L, SP2, SP3, SP4, SP5, SP6, SP7, SP8, SPA17, SPACA1, SPACA5, SPACA6,
SPACA9, SPACDR, SPAG1, SPAG16, SPAG4, SPAG5, SPAG6, SPAG7, SPAG8, SPAG9, SPANXN4, SPARC, SPART, SPART-AS1, SPAST, SPATA1, SPATA12, SPATA13, SPATA13-AS1, SPATA16, SPATA17, SPATA18, SPATA2, SPATA20, SPATA22,
SPATA24, SPATA2L, SPATA31D5P, SPATA32, SPATA33, SPATA4, SPATA41, SPATA6, SPATA6L, SPATA7, SPATC1, SPATC1L, SPATS1, SPATS2, SPATS2L, SPC24, SPC25, SPCS1, SPCS2, SPCS3, SPCS3-AS1, SPDEF, SPDL1, SPDYA, SPDYC,
SPECC1, SPECC1-DT, SPECC1L, SPECC1L-ADORA2A, SPEF1, SPEF2, SPEG, SPEN, SPEN-AS1, SPG11, SPG21, SPHK1, SPHK2, SPI1, SPICE1, SPIDR, SPIN1, SPIN2A, SPIN2B, SPIN3, SPIN4, SPINDOC, SPINK4, SPINT1, SPINT1-AS1,
SPINT2, SPIRE1, SPIRE2, SPMAP2, SPMIP4, SPMIP6, SPMIP8, SPN, SPNS1, SPNS2, SPNS3, SPOCD1, SPOCK1, SPOCK2, SPON1, SPON2, SPOP, SPOPL, SPOUT1, SPP1, SPPL2A, SPPL2B, SPPL3, SPR, SPRED1,
SPRED2, SPRED3, SPRING1, SPRR4, SPRTN, SPRY1, SPRY2, SPRY3, SPRY4, SPRYD3, SPRYD4, SPRYD7, SPSB1, SPSB3, SPSB4, SPTAN1, SPTB, SPTBN1, SPTBN2, SPTBN4, SPTBN5, SPTLC1, SPTLC1P1, SPTLC2, SPTSSA,
SPTSSB, SPTY2D1, SPX, SQLE, SQLE-DT, SQOR, SQSTM1, SRA1, SRARP, SRBD1, SRC, SRCAP, SRCAP-AS1, SRCIN1, SRD5A1, SRD5A3, SRD5A3-AS1, SREBF1, SREBF2, SREK1, SREK1IP1, SRF, SRFBP1, SRGAP1, SRGAP2,
SRGAP2C, SRGAP3, SRGN, SRI, SRM, SRP14, SRP14-DT, SRP14P2, SRP19, SRP54, SRP68, SRP72, SRP72P2, SRP9, SRPK1, SRPK2, SRPK2P1, SRPK3, SRPRA, SRPRB, SRPX2, SRR, SRRD, SRRM1, SRRM2,
SRRM2-AS1, SRRM3, SRRM5, SRRT, SRSF1, SRSF10, SRSF11, SRSF12, SRSF2, SRSF3, SRSF4, SRSF5, SRSF6, SRSF7, SRSF8, SRSF9, SRXN1, SS18, SS18L1, SS18L2, SSB, SSBL6P, SSBP1, SSBP2, SSBP3,
SSBP3P5, SSBP4, SSC4D, SSC5D, SSH1, SSH2, SSH3, SSNA1, SSPN, SSPN-AS1, SSPOP, SSR1, SSR2, SSR3, SSR4, SSR4P1, SSRP1, SSTR2, SSTR4, SSTR5, SSTR5-AS1, SSU72, SSU72-AS1, SSUH2, SSX2IP,
ST13, ST13P20, ST14, ST18, ST20, ST20-MTHFS, ST3GAL1, ST3GAL2, ST3GAL3, ST3GAL4, ST3GAL5, ST3GAL6, ST6GAL1, ST6GAL2, ST6GALNAC1, ST6GALNAC2, ST6GALNAC3, ST6GALNAC4, ST6GALNAC6, ST7-AS1, ST7-OT4, ST7L, ST8SIA1, ST8SIA2, ST8SIA4,
ST8SIA5, ST8SIA5-DT, ST8SIA6, ST8SIA6-AS1, STAB1, STAC, STAC2, STAC3, STAG1, STAG1-DT, STAG2, STAG3, STAG3L3, STAG3L4, STAG3L5P, STAM, STAM-DT, STAM2, STAMBP, STAMBPL1, STAP1, STAP2, STAR, STARD10, STARD13,
STARD3, STARD3NL, STARD4, STARD4-AS1, STARD5, STARD6, STARD7, STARD8, STARD9, STAT1, STAT2, STAT3, STAT4, STAT4-AS1, STAT5A, STAT5B, STAT6, STAU1, STAU2, STAU2-AS1, STBD1, STC2, STEAP1, STEAP1B-AS1, STEAP2,
STEAP2-AS1, STEAP3, STEAP4, STEEP1, STIL, STIM1, STIM1-AS1, STIM2, STIM2-AS1, STIMATE, STIMATE-MUSTN1, STING1, STIP1, STK10, STK11, STK11IP, STK16, STK17A, STK17B, STK24, STK25, STK26, STK3, STK31, STK32A,
STK32B, STK32C, STK33, STK35, STK36, STK38, STK38L, STK4, STK4-DT, STK40, STKLD1, STMN1, STMN3, STMND1, STMP1, STN1, STOM, STOML1, STOML2, STOML3, STON1, STON1-GTF2A1L, STON2, STOX1, STOX2,
STPG1, STPG2, STPG3-AS1, STPG4, STRA6, STRADA, STRADB, STRAP, STRBP, STRCP1, STRIP1, STRIP2, STRN, STRN3, STRN4, STT3A, STT3A-AS1, STT3B, STUB1, STUB1-DT, STUM, STX10, STX11, STX12, STX16,
STX16-NPEPL1, STX17, STX18, STX18-AS1, STX19, STX1A, STX1B, STX2, STX3, STX4, STX5, STX5-DT, STX6, STX7, STX8, STXBP1, STXBP2, STXBP3, STXBP4, STXBP5, STXBP5-AS1, STXBP5L, STXBP6, STYK1, STYX,
STYXL1, SUB1, SUCLA2, SUCLA2-AS1, SUCLG1, SUCLG2, SUCLG2-DT, SUCO, SUDS3, SUFU, SUGCT, SUGP1, SUGP2, SUGT1, SUGT1-DT, SUGT1P1, SUGT1P3, SUGT1P4-STRA6LP, SUGT1P4-STRA6LP-CCDC180, SULF1, SULF2, SULT1A1, SULT1A2, SULT1B1, SULT6B1,
SUMF2, SUMO1, SUMO2, SUMO3, SUN1, SUN2, SUN3, SUOX, SUPT16H, SUPT20H, SUPT20HL1, SUPT20HL2, SUPT3H, SUPT4H1, SUPT5H, SUPT6H, SUPT7L, SUPV3L1, SURF1, SURF2, SURF4, SUSD1, SUSD3, SUSD4, SUSD5
